microRNA set: GRK6
Species: Homo sapiens
Database: miEAA, NPInter precursor

microRNAs (2):
- hsa-mir-320a
- hsa-mir-421
